microRNA set: GO0000779 condensed chromosome centromeric region
Species: Homo sapiens
Database: miEAA, miRWalk GO mature

microRNAs (16):
hsa-miR-16-5p hsa-miR-204-5p hsa-miR-935 hsa-miR-148a-3p hsa-miR-215-5p hsa-miR-93-5p hsa-miR-192-5p hsa-miR-186-5p hsa-miR-24-3p hsa-miR-92a-3p hsa-miR-155-5p hsa-let-7b-5p hsa-miR-124-3p hsa-miR-125b-5p hsa-miR-100-5p hsa-miR-193b-3p
